Set: Atrophic Iris
Species: Homo sapiens
Database: Harmonizome dataset DisGeNET Gene-Disease Associations
Link: https://www.disgenet.org/browser/0/1/0/C0423319
Set type: disease
Association: gene-disease associations curated from genetic association studies
Measurement: genetic association by data aggregation from genome-wide association and other genetic association studies

Genes (7):
ASPH, COQ2, EGLN2, EGLN3, LRP5, PHC1, RPS19
